# perinuclear endoplasmic reticulum lumen (GO:0099020)

Organism: Mus musculus
Source: miEAA, GO Annotations indirect mature

microRNAs (2):
mmu-miR-301b-3p, mmu-miR-15a-5p
